# Chromosome 11

Organism: Rattus norvegicus
Source: miEAA, miRBase Chromosomes mature

microRNAs (26):
- rno-let-7c-1-3p
- rno-let-7c-5p
- rno-miR-1224
- rno-miR-125b-2-3p
- rno-miR-125b-5p
- rno-miR-1306-3p
- rno-miR-1306-5p
- rno-miR-130b-3p
- rno-miR-130b-5p
- rno-miR-155-3p
- rno-miR-155-5p
- rno-miR-185-3p
- rno-miR-185-5p
- rno-miR-28-3p
- rno-miR-28-5p
- rno-miR-301b-3p
- rno-miR-301b-5p
- rno-miR-3588
- rno-miR-568
- rno-miR-6323
- rno-miR-6324
- rno-miR-6325
- rno-miR-802-3p
- rno-miR-802-5p
- rno-miR-99a-3p
- rno-miR-99a-5p
